GO term: positive regulation of dendritic spine development
Species: Xenopus tropicalis
Database: Gene Ontology annotations
Description: Any process that increases the rate, frequency, or extent of dendritic spine development, the process whose specific outcome is the progression of the dendritic spine over time, from its formation to the mature structure.
Identifier: GO:0060999
Parent terms: is a positive regulation of developmental process; is a regulation of dendritic spine development
Regulates: positively regulates dendritic spine development
Child terms with annotated genes: positive regulation of dendritic spine morphogenesis (3)
Aspect: biological process
Evidence codes: ISS sequence or structural similarity

Genes annotated directly (3):
- cpeb3 (cytoplasmic polyadenylation element binding protein 3): acts upstream of or within, ISS
- fmr1 (fragile X messenger ribonucleoprotein 1): acts upstream of or within, ISS
- llph (LLPH): acts upstream of or within, ISS

Further genes annotated to more specific terms (3):
- dbn1 (drebrin 1)
- dbnl (drebrin like)
- LOC101734770 (mucin-2-like)
